Organism: Homo sapiens
Source: Enrichr library Chromosome Location hg19
Set type: genes lying in a chromosome band
Resource: http://hgdownload.cse.ucsc.edu/downloads.html

Genes (9):
- KIR2DL2 (killer cell immunoglobulin like receptor, two Ig domains and long cytoplasmic tail 2)
- KIR2DL4 (killer cell immunoglobulin like receptor, two Ig domains and long cytoplasmic tail 4)
- KIR2DL5A (killer cell immunoglobulin like receptor, two Ig domains and long cytoplasmic tail 5A)
- KIR2DL5B (killer cell immunoglobulin like receptor, two Ig domains and long cytoplasmic tail 5B)
- KIR2DS1 (killer cell immunoglobulin like receptor, two Ig domains and short cytoplasmic tail 1)
- KIR2DS2 (killer cell immunoglobulin like receptor, two Ig domains and short cytoplasmic tail 2)
- KIR2DS3 (killer cell immunoglobulin like receptor, two Ig domains and short cytoplasmic tail 3)
- KIR2DS5 (killer cell immunoglobulin like receptor, two Ig domains and short cytoplasmic tail 5)
- KIR3DS1 (killer cell immunoglobulin like receptor, three Ig domains and short cytoplasmic tail 1)

Gene set: chr19 gl000209 random
